PMC8335898-12864 2021 7904 MOESM11 ESM.xlsx-dn Fts1 Input Vs Fs1 Input-Unnamed 13
Homo sapiens, Enrichr library Rummagene signatures

Study: PMC8335898
Set type: gene sets mined from supplementary tables of open-access papers
Resource: https://rummagene.com/

Labelled down (505):
ABHD16A, ABHD17B, ACKR3, ACLY, ACVR2A, ACYP1, ADGRA1, ADGRA2, ADGRA3, ADGRF1, ADGRF3, ADGRF4, ADGRG1, ADGRG2, ADGRG3, ADGRG6, ADGRG7, ADGRL1, ADGRL2, ADGRL4, ADIG, ADSS1, ADSS2, AGMO, AGO2,
AKAP10, AKR1E2, AMBP, ANAPC10, ANGPTL4, ANXA1, AP5M1, APLP2, APTX, ARHGEF2, ART4, ASIC1, ASIC5, ATF6B, ATOH1, ATP2A1, ATXN1, B3GLCT, BAK1, BAMBI, BATF3, BDKRB1, BEST1, BLOC1S6, BLTP3A,
BMAL1, BMP15, BOD1L1, BPIFB2, BPIFB3, BPIFB4, BRCC3, C5AR1, CAB39L, CACNB1, CALCR, CASR, CCAR2, CCL28, CCL5, CD101, CD274, CD40, CD70, CEND1, CENPC, CENPI, CENPM, CENPU, CEP162,
CEP295, CEP41, CERS2, CERS3, CERS4, CFAP36, CFAP45, CFAP52, CFAP57, CFAP97, CFD, CFDP1, CHUK, CIPC, CLIP3, CMTR1, CNP, COLGALT1, COPG1, COPS5, CPQ, CRACR2A, CRACR2B, CRISP1, CXCL14,
CXCL5, CXCL6, CXCL9, CYCS, CYP21A1P, CYP21A2, CYP7A1, CYSLTR2, DBP, DCPS, DCSTAMP, DDOST, DDR1, DECR1, DEGS1, DGAT1, DHX58, DLD, DMTN, DNAJB1, DNAJC3, DRC11L, DUSP1, DXO, ECE1,
ECI2, EDNRB, EGR2, ELP6, EMC4, ERICH6, ERP44, ESRRA, EWSR1, FABP2, FABP5, FABP5P3, FABP7, FAIM, FATE1, FBXO32, FCER2, FFAR2, FITM1, FOLH1, FOLH1B, FOXO1, FOXO3, FSHB, FUOM,
FXYD1, GAD2, GALNT15, GALNT16, GATM, GCSAM, GDF11, GFPT1, GJA1, GLIS2, GP1BB, GP9, GPI, GSE1, GTF3A, HACD1, HACD3, HACD4, HBEGF, HCAR1, HGH1, HILPDA, HLA-DMA, HMOX1, HOGA1,
HS3ST6, HYKK, ICAM1, ICAM2, ICE2, IDO1, IFI30, IFIH1, IFNL1, IFNL2, IFNL3, IK, IL17A, IL17F, IL18, IL31, IL4, IL5, IL7, IL7R, INPPL1, IRF1, IRF8, ITGA2, ITGB1,
ITGB3, ITPRID2, IYD, JADE2, JCHAIN, KAT2A, KCNA2, KCNB1, KCNIP1, KCNN3, KCNN4, KDM6A, KDM7A, KIF15, KIFBP, KIZ, KLF9, KLHL41, KLHL42, KLK1, KLK15, KLRC4-KLRK1, KLRK1, KMT2E, KRT2,
LEAP2, LGALS3, LGALS4, LIMA1, LINS1, LMAN2, LPAR2, LPAR3, LRR1, LRRC75A, LRRC75B, LRRIQ3, LTA, LY86, LYVE1, MAGI1, MAP3K19, MAPK1, MAPK3, MAPK9, MAT2A, MAVS, MCU, MDH2, MED27,
MED7, MEOX2, MEST, METTL16, MFSD6, MGARP, MGAT4C, MKI67, MLC1, MMP13, MMP14, MMP25, MOB4, MOCS3, MPC2, MPG, MRPL58, MSMO1, MSRB1, MSS51, MT-CYB, MT1X, MT2A, MTERF2, MTERF3,
MTERF4, MTFR2, MTSS1, MYCL, MYCLP1, MYH14, NAA38, NAF1, NAMPT, NELFA, NELFB, NGF, NKAIN3, NLRC3, NME8, NOC3L, NOCT, NOS1, NPSR1, NPVF, NR1I2, NREP, NTNG2, NTRK3, NUDT14,
OASL, ODAM, OGT, OPALIN, OPRL1, OPRM1, OTULIN, OXCT1, P2RY10, P3H1, P3H2, P3H3, P3H4, PAG1, PAXBP1, PBRM1, PCK2, PCSK1, PDE5A, PDLIM5, PHYKPL, PIDD1, PIK3CG, PLA2G6, PLEKHD1,
PLIN1, PLIN3, PLIN5, PMEPA1, PNPLA2, PPP1R14A, PPP1R21, PPP4R3A, PPP4R3B, PRMT9, PROP1, PRPH, PRRC2C, PRRT2, PSEN2, PSMB9, PSORS1C2, PTBP2, PTGIS, PXYLP1, RAB29, RAC1, RAD51B, RAG1, RAG2,
RBFA, RBM38, RETN, RGCC, RHOT2, RIC1, RLN3, RPL22, RPN2, RPS4X, RPSA, RPSA2, RTCA, RTL1, RTN4R, RUNX3, RXFP2, RXRB, S100G, SARAF, SAT1, SAT2, SAXO2, SCAF11, SCAF8,
SDC1, SDC2, SDHC, SERPINE2, SERPINH1, SFTPB, SGMS1, SLA, SLC11A1, SLC17A2, SLC17A4, SLC1A1, SLC1A5, SLC22A7, SLC22A8, SLC23A1, SLC25A14, SLC25A24, SLC25A27, SLC29A1, SLC2A2, SLC2A4, SLC35G1, SLC35G2, SLC38A2,
SLC44A2, SLC45A2, SLC4A5, SLC5A5, SLC9A1, SLC9A3, SLC9A4, SLC9B2, SLF1, SLITRK4, SMAD3, SMAP2, SNRPA, SOCS6, SON, SPI1, SPRR1B, SRSF6, SSTR5, ST3GAL1, STING1, STK11, STK26, SULT1A1, SULT1A2,
SULT1A3, SULT1A4, SUN5, SUSD6, TAPBP, TBX21, TEAD4, TEK, TENM2, TFB1M, TFIP11, TGFBR1, THY1, TIMP1, TIMP3, TIMP4, TKFC, TLDC2, TLR6, TMEM233, TNFRSF1B, TNFRSF8, TNFSF10, TNFSF11, TNFSF12,
TNFSF12-TNFSF13, TNFSF13B, TNK2, TNNC1, TOR1A, TP53, TPT1, TPT1P8, TRA2B, TRAFD1, TRHDE, TRIM43, TRIM43B, TRIM49, TRIM49B, TRIM49C, TRIM49D1, TRIM49D2, TRIM50, TRIM51, TRIM51G, TRIM55, TRIM64, TRIM64B, TRIM64C,
TRIM77, TRMT10A, TRPM2, TSHB, TSTD1, TTF1, TUBA1A, TUBB2A, UBE2I, UNC45B, UQCR10, USP28, USP7, VCAN, VDR, VEGFA, VIPR2, WAPL, WDR45B, WEE2, XDH, YIPF5, ZBP1, ZBTB18, ZFP36L2,
ZNF112, ZNF322, ZNF414, ZRANB2, ZSCAN26
